Set: CD8+ T cell:Lung
Species: Homo sapiens
Database: Enrichr library CellMarker Augmented 2021
Set type: marker genes of a cell type
Resource: http://biocc.hrbmu.edu.cn/CellMarker/

Genes (90):
POLR3K, TXNDC17, TMEM11, ITGAE, MDP1, MED31, TRNAU1AP, PSMA2, LSM1, HAUS1, ORMDL2, MRPS18C, DERL2, TPRKB, BLOC1S2, POP5, KGD4, TSLIG1, CMC1, GTF2A2, CKLF, LSM5, TMA7, CDC26, C1D,
SCNM1, C1orf174, ZCCHC10, RNF7, GTF3C6, LSM8, SFR1, NOP10, COMMD6, TMEM126A, ISY1, RPA3, GLA, LRR1, PSMA1, MCTS1, VPS29, RBX1, LSM6, PSMD9, TMEM14B, GEMIN7, MED10, NDUFB6, POLR2G,
EXOSC1, IFT25, MED11, PPP2R3C, SNRPG, TRAPPC4, COA6, TRAPPC2B, LAMTOR5, HAUS8, MRPL22, POLE4, LSM3, COX17, PTRHD1, SDHAF2, COMMD8, PIGBOS1, SLC25A19, TMEM258, HSCB, C8orf76, SS18L2, PSMA6, FSAF1,
NDUFA2, PPIE, PET100, UBL5, METTL23, MRPL52, COX14, UXT, HIKESHI, ANAPC15, SFT2D1, POP4, NGDN, NDUFB2, NUDT1
